Aneurysm, Ruptured
Homo sapiens, DisGeNET, all sources

UMLS: C0162869
Class: Disease or Syndrome

Score below 0.1, mostly text-mined (19):
- NOS3 (nitric oxide synthase 3)
- ACSM3 (acyl-CoA synthetase medium chain family member 3)
- ALB (albumin)
- CAT (catalase)
- CRP (C-reactive protein)
- ACE (angiotensin I converting enzyme)
- EDN1 (endothelin 1)
- FN1 (fibronectin 1)
- ICAM1 (intercellular adhesion molecule 1)
- MMP2 (matrix metallopeptidase 2)
- MMP9 (matrix metallopeptidase 9)
- MPO (myeloperoxidase)
- TGFA (transforming growth factor alpha)
- TIMP2 (TIMP metallopeptidase inhibitor 2)
- TNFRSF1A (TNF receptor superfamily member 1A)
- TUBA4A (tubulin alpha 4a)
- WIPF1 (WAS/WASL interacting protein family member 1)
- ANGPTL4 (angiopoietin like 4)
- XYLT2 (xylosyltransferase 2)
